diffuse gastric cancer
Danio rerio, Alliance of Genome Resources disease annotations

A stomach cancer that is characterized by development of diffuse (signet ring cell) gastric cancer underneath the stomach lining.

Identifier: DOID:0080763
Parent terms: is a stomach cancer
Child terms with annotated genes: hereditary diffuse gastric cancer (2)
Evidence codes: IEA electronic annotation

Associated genes (1):
- map3k1 (mitogen-activated protein kinase kinase kinase 1, E3 ubiquitin protein ligase): implicated via orthology, IEA based on MAP3K1 (Hsa)

Further genes annotated to more specific terms (2):
cdh1, si:dkey-30c15.12
